Relations of Homo sapiens MBD5 in curated interaction databases, through Pathway Commons

MBD5 interacts with APC (IntAct/BioGRID) [PMID 20936779]; ASXL1 (IntAct/BioGRID) [PMID 27705803, 36180891]; ASXL2 (IntAct/BioGRID) [PMID 26186194, 28514442, 33961781, 36180891]; ASXL3 (BioGRID) [PMID 36180891]; ATP5PO (BioGRID) [PMID 36180891]; AURKB (BioGRID) [PMID 36180891]; BAP1 (BioGRID) [PMID 33961781, 36180891]; BID (IntAct/BioGRID) [PMID 28514442, 33961781]; BRAF (BioGRID) [PMID 12421765]; CARMIL2 (BioGRID) [PMID 36180891]; CBX5 (IntAct/BioGRID) [PMID 30021884]; CCT5 (BioGRID) [PMID 36180891]; CCT7 (BioGRID) [PMID 36180891]; CFL1 (BioGRID) [PMID 36180891]; DCD (BioGRID) [PMID 36180891]; DDX17 (BioGRID) [PMID 36180891]; DDX3X (BioGRID) [PMID 36180891]; DDX5 (BioGRID) [PMID 36180891]; DNAJA1 (BioGRID) [PMID 36180891]; DPY30 (BioGRID) [PMID 36180891]; DSG1 (BioGRID) [PMID 36180891]; DYNLL1 (BioGRID) [PMID 36180891]; EIF2S2 (BioGRID) [PMID 26186194]; ETF1 (IntAct/BioGRID) [PMID 26186194, 28514442]; FASN (BioGRID) [PMID 36180891].
MBD5 interacts with FBXO7 (BioGRID) [PMID 27503909]; FOXK1 (BioGRID) [PMID 36180891]; H1-10 (BioGRID) [PMID 36180891]; H2BC9 (IntAct/BioGRID) [PMID 30021884]; H3C1 (BioGRID) [PMID 26912663]; H3C10 (BioGRID) [PMID 26912663]; H3C11 (BioGRID) [PMID 26912663]; H3C12 (BioGRID) [PMID 26912663]; H3C2 (BioGRID) [PMID 26912663]; H3C3 (BioGRID) [PMID 26912663]; H3C4 (BioGRID) [PMID 26912663]; H3C6 (BioGRID) [PMID 26912663]; H3C7 (BioGRID) [PMID 26912663]; H3C8 (BioGRID) [PMID 26912663]; H4C1 (BioGRID) [PMID 36180891]; H4C11 (BioGRID) [PMID 36180891]; H4C12 (BioGRID) [PMID 36180891]; H4C13 (BioGRID) [PMID 36180891]; H4C14 (BioGRID) [PMID 36180891]; H4C15 (BioGRID) [PMID 36180891]; H4C16 (BioGRID) [PMID 36180891]; H4C2 (BioGRID) [PMID 36180891]; H4C3 (BioGRID) [PMID 36180891]; H4C4 (BioGRID) [PMID 36180891]; H4C5 (BioGRID) [PMID 36180891].
MBD5 interacts with H4C6 (BioGRID) [PMID 36180891]; H4C8 (BioGRID) [PMID 36180891]; H4C9 (BioGRID) [PMID 36180891]; HBG1 (BioGRID) [PMID 36180891]; HCFC1 (BioGRID) [PMID 36180891]; HDGFL2 (IntAct/BioGRID) [PMID 26186194, 28514442]; HMGCS1 (IntAct/BioGRID) [PMID 26186194, 28514442, 33961781]; HNRNPH1 (BioGRID) [PMID 36180891]; HNRNPL (BioGRID) [PMID 28611215, 36180891]; HP1BP3 (BioGRID) [PMID 36180891]; JUP (BioGRID) [PMID 36180891]; KAT6A (BioGRID) [PMID 26186194, 28514442, 33961781, 36180891]; KDM1B (BioGRID) [PMID 36180891]; KHSRP (BioGRID) [PMID 36180891]; KIAA1549 (IntAct/BioGRID/HPRD) [PMID 12421765]; KPNA2 (BioGRID) [PMID 36180891]; KRT16 (BioGRID) [PMID 36180891]; KRT17 (BioGRID) [PMID 36180891]; LYAR (BioGRID) [PMID 36180891]; LZIC (IntAct/BioGRID) [PMID 28514442, 33961781]; MAT2B (BioGRID) [PMID 36180891]; MYBBP1A (BioGRID) [PMID 36180891]; NAA15 (BioGRID) [PMID 26186194]; NAA50 (IntAct/BioGRID) [PMID 28514442, 33961781]; NME2P1 (IntAct/BioGRID) [PMID 26186194, 28514442, 33961781].
MBD5 interacts with NPM1 (BioGRID) [PMID 36180891]; OGT (BioGRID) [PMID 36180891]; PARP1 (BioGRID) [PMID 36180891]; PCBP1 (BioGRID) [PMID 36180891]; PMVK (IntAct/BioGRID) [PMID 26186194, 28514442, 33961781]; PPIA (BioGRID) [PMID 36180891]; PRNP (BioGRID) [PMID 36543142]; RARA (BioGRID) [PMID 36180891]; RCC1 (BioGRID) [PMID 36180891]; RCC2 (BioGRID) [PMID 36180891]; RHOA (BioGRID) [PMID 26186194]; RPS25 (BioGRID) [PMID 36180891]; SCRN1 (BioGRID) [PMID 33961781]; SERBP1 (BioGRID) [PMID 36180891]; SF3B3 (BioGRID) [PMID 36180891]; SKP1 (BioGRID) [PMID 36180891]; SLC25A5 (BioGRID) [PMID 36180891]; SNRPA1 (BioGRID) [PMID 36180891]; SNRPD3 (BioGRID) [PMID 36180891]; SNU13 (BioGRID) [PMID 36180891]; SNX3 (IntAct/BioGRID) [PMID 26186194, 28514442]; SRSF1 (BioGRID) [PMID 36180891]; SRSF3 (BioGRID) [PMID 36180891]; SS18L2 (IntAct/BioGRID) [PMID 32296183]; TOP2A (BioGRID) [PMID 36180891].
MBD5 interacts with TOP3B (BioGRID) [PMID 35748872]; TXN (BioGRID) [PMID 36180891]; UBA6 (BioGRID) [PMID 26186194]; UBE2E1 (IntAct/BioGRID) [PMID 26186194, 28514442]; UBE2T (IntAct/BioGRID) [PMID 26186194, 28514442, 33961781]; VIRMA (BioGRID) [PMID 29507755]; WDR5 (BioGRID) [PMID 36180891]; XRCC6 (BioGRID) [PMID 36180891]; XRN2 (BioGRID) [PMID 36180891]; ZNF76 (IntAct/BioGRID) [PMID 32296183].